dopamine neurotransmitter receptor activity, coupled via Gi/Go
Homo sapiens, Gene Ontology annotations

Combining with the neurotransmitter dopamine and activating adenylate cyclase via coupling to Gi/Go to initiate a change in cell activity.

Identifier: GO:0001591
Parent terms: is a dopamine neurotransmitter receptor activity
Aspect: molecular function
Evidence codes: IBA biological aspect of ancestor; IDA direct assay; IEA electronic annotation; IMP mutant phenotype; ISS sequence or structural similarity

Genes annotated directly (3):
- DRD4 (dopamine receptor D4): enables, IDA PMID:1840645; IMP PMID:27659709; IDA (has input GNAI1; part of adenylate cyclase-inhibiting dopamine receptor signaling pathway) PMID:37221270; IDA PMID:9003072; 2 more
- DRD3 (dopamine receptor D3): enables, IDA (has input GNAI1; part of adenylate cyclase-inhibiting dopamine receptor signaling pathway) PMID:33548201; IDA (has input GNAI1; part of adenylate cyclase-inhibiting dopamine receptor signaling pathway) PMID:37221270; IDA (has input GNAO1; part of adenylate cyclase-inhibiting dopamine receptor signaling pathway) PMID:39237617; IDA PMID:8301582; 3 more
- DRD2 (dopamine receptor D2): enables, IDA PMID:2531656; IDA (has input GNAI1; part of adenylate cyclase-inhibiting dopamine receptor signaling pathway) PMID:32103023; IDA (has input GNAI1; part of adenylate cyclase-inhibiting dopamine receptor signaling pathway) PMID:32528175; IDA (has input GNAI1; part of adenylate cyclase-inhibiting dopamine receptor signaling pathway) PMID:33353947; 6 more
